# cellular response to nutrient

Organism: Candida albicans SC5314
Source: Gene Ontology annotations
Aspect: biological process
Evidence codes: IMP mutant phenotype

Any process that results in a change in state or activity of a cell (in terms of movement, secretion, enzyme production, gene expression, etc.) as a result of a nutrient stimulus.

Genes annotated directly (4):
- CPH1 (homeodomain family transcription factor): acts upstream of or within, IMP PMID:38887798
- EFG1 (KilA-N domain-containing central transcriptional regulator EFG1): acts upstream of or within, IMP PMID:38887798
- NGS1 (Ngs1p): acts upstream of or within, IMP PMID:38887798
- SSY1 (Ssy1p): acts upstream of or within, IMP PMID:40695824

Further genes annotated to more specific terms (9):
- MIG2
- REP1 (Rep1p)
- CGA1
- RTG1 (Rtg1p)
- TYE7 (regulatory transcription factor TYE7)
- RTG3 (Rtg3p)
- MIG1 (transcription factor)
- GLR1 (glutathione-disulfide reductase)
- GAL4 (galactose-responsive transcription factor)

Identifier: GO:0031670
Parent terms: is a response to nutrient; is a cellular response to nutrient levels; is a cellular response to chemical stimulus
Child terms with annotated genes: carbon catabolite regulation of transcription (8); cellular response to vitamin (1)
